# Brody myopathy

Organism: Homo sapiens
Source: DISEASES (Jensen lab), knowledge channel; confidence from 1 to 5

A neuromuscular disease is characterized by difficulty relaxing muscles and muscle stiffness following exercise or other strenuous activity and is located in skeletal muscles.

Genes annotated directly (1):
- ATP2A1 (ATPase sarcoplasmic/endoplasmic reticulum Ca2+ transporting 1): confidence 5, MedlinePlus

Identifier: DOID:0050692
Synonyms: autosomal recessive Brody myopathy; Brody disease
Parent terms: is a atrophic muscular disease
